# hypercalcemia

Organism: Homo sapiens
Source: Alliance of Genome Resources disease annotations
Evidence codes: IAGP association of genotype and phenotype; IEA electronic annotation

Abnormally high level of calcium in the blood.

Associated genes (4):
- CASR (calcium sensing receptor): implicated, IAGP PMID:20602573
- PTH (parathyroid hormone): implicated via orthology, IEA based on Pth (Rno)
- PTH1R (parathyroid hormone 1 receptor): implicated via orthology, IEA based on Pth1r (Rno)
- TRMT5 (tRNA methyltransferase 5): implicated via orthology, IEA based on TRM5 (Sce)

Further genes annotated to more specific terms (5):
AP2S1 CYP24A1 GNA11 PIK3R1 SLC34A1

Identifier: DOID:12678
Synonyms: hypercalcemia disease; hypercalcemias; Milk Alkali Syndrome
Parent terms: is a calcium metabolism disease; is a Water-Electrolyte Imbalance
Child terms with annotated genes: familial hypocalciuric hypercalcemia (3); SHORT syndrome (1); Infantile Hypercalcemia (2)
